adult olfactory receptor neuron Or92a
Drosophila melanogaster, Alliance of Genome Resources curated wild-type expression

Adult olfactory receptor neuron (ORN) that expresses Or92a (Benton et al., 2025). Its dendrite transduces signals from antennal basiconic sensillum ab1 and it responds to 2,3-butanedione (Benton et al., 2025). Its axon innervates antennal lobe glomerulus VA2, bilaterally (Benton et al., 2025). It develops from an Nab precursor (Benton et al., 2025). There are approximately 35 of these cells on each side (Benton et al., 2025).

Identifier: FBbt:00067059
Synonyms: adult ORN Or92a; odorant receptor neuron Or92a; ORN (Or92a); ORN ab1B; ORN_VA2
Parent terms: is a antennal olfactory receptor neuron of basiconic sensillum; is a bilateral antennal lobe receptor neuron

Genes expressed here (7):
- acj6 (abnormal chemosensory jump 6): (adult stage, immunohistochemistry) PMID:22427741
- Eip93F (Ecdysone-induced protein 93F): (adult stage, RNA in situ) PMID:22427741
- Fer1 (48 related 1): (adult stage, RNA in situ) PMID:22427741
- onecut (onecut): (adult stage, RNA in situ) PMID:22427741
- Or92a (Odorant receptor 92a): (adult stage, in situ reporter) PMID:16139208; (adult stage, in situ reporter) PMID:17220884; 3 more
- Orco (Odorant receptor co-receptor): (adult stage, in situ reporter) PMID:17289577
- Xbp1 (X box binding protein-1): (adult stage, RNA in situ) PMID:22427741
